nephrotic syndrome type 12
Xenopus tropicalis, Alliance of Genome Resources disease annotations

A familial nephrotic syndrome characterized by early childhood onset of steroid-resistant progressive renal failure with focal segmental glomerulosclerosis that has material basis in homozygous or compound heterozygous mutation in the NUP93 gene on chromosome 16q13.

Identifier: DOID:0080387
Synonyms: NPHS12; NUP93-RELATED CONDITION; NUP93-RELATED DISORDERS
Parent terms: is a autosomal recessive disease; is a familial nephrotic syndrome
Evidence codes: IEA electronic annotation

Associated genes (1):
- nup93 (nucleoporin 93kDa): implicated via orthology, IEA based on NUP93 (Hsa), Nup93-1 (Dme), Nup93-2 (Dme)
